GO term: N-terminal peptidyl-aspartic acid acetylation
Species: Danio rerio
Database: Gene Ontology annotations
Description: The acetylation of the N-terminal aspartic acid of proteins; catalyzed by aspartate N-acetyltransferase.
Identifier: GO:0017190
Parent terms: is a N-terminal protein amino acid acetylation
Aspect: biological process
Evidence codes: ISS sequence or structural similarity

Genes annotated directly (1):
- naa20 (N-alpha-acetyltransferase 20, NatB catalytic subunit): involved in, ISS
